B4GALT6
Homo sapiens, miEAA, miRTarBase mature

microRNAs (19):
hsa-miR-192-5p hsa-miR-215-5p hsa-miR-4789-5p hsa-miR-205-5p hsa-miR-1237-3p hsa-miR-5011-5p hsa-miR-6734-3p hsa-miR-6868-3p hsa-miR-190a-3p hsa-miR-362-3p hsa-miR-335-5p hsa-miR-4789-3p hsa-miR-603 hsa-miR-329-3p hsa-miR-3667-3p hsa-miR-9-3p hsa-miR-8485 hsa-miR-1248 hsa-miR-3941
